Organism: Homo sapiens
Source: Harmonizome dataset HMDB Metabolites of Enzymes
Set type: metabolite
Association: protein-metabolite associations by manual literature curation
Measurement: association by literature curation

Genes (34):
CPT1B, APOA4, MTTP, CEL, CPT1A, MOGAT3, MGLL, PNLIPRP2, DGAT1, APOC3, LIPG, SLC27A1, P4HB, LIPE, LIPF, LIPA, APOB, DGAT2, PNLIPRP1, PNPLA4, PNLIP, CETP, LIPC, APOA5, APOE,
MOGAT2, APOA1, CD36, PNPLA3, MOGAT1, CPT2, PLB1, LPL, CES1

Gene set: TG(18:1(9Z)/18:3(9Z,12Z,15Z)/20:3n6)
Link: http://www.hmdb.ca/metabolites/HMDB50169
